Organism: Drosophila melanogaster
Source: Gene Ontology annotations
Aspect: biological process
Evidence codes: IMP mutant phenotype

Genes annotated directly (1):
- NPF (neuropeptide F): involved in, IMP PMID:10499420; IMP PMID:12848939

GO term: larval foraging behavior
The movement of a larva through a feeding substrate whilst feeding on food.
Identifier: GO:0035177
Synonyms: larval foraging behaviour
Parent terms: is a larval behavior; is a foraging behavior
